Transcription factor: Zfp251 (zinc finger protein 251)
Species: Mus musculus
Database: DoRothEA, low-confidence levels D and E
Confidence scale: A (highest, curated) to E (lowest, predicted from motifs or co-expression)

Confidence E, positive mode of regulation (401):
1700102P08Rik, 2900092C05Rik, 4933405L10Rik, 4933424G06Rik, 6820408C15Rik, 9930012K11Rik, Abcd4, Acbd4, Accs, Adam11, Adamts10, Adcy4, Agbl3, Ager, Agk, Akap8l, Amt, Anapc2, Ankdd1a, Ankmy1, Ankrd23, Ankrd29, Anks3, Apbb3, Arglu1,
Arhgap33, Armcx4, Arvcf, Asprv1, Asxl1, Atxn3, Azin2, Bbs4, Bbs5, Bclaf3, Bdh2, Bivm, Brat1, Brd1, Brf1, C1qtnf3, C2cd5, Cacnb1, Caprin2, Carf, Ccdc14, Ccdc146, Ccdc150, Ccdc180, Ccdc28b,
Ccdc39, Ccdc57, Ccnl2, Cct5, Cd34, Cdk13, Cdk5rap3, Cdk9, Cenpt, Cep131, Cep164, Cep95, Cers5, Cfap44, Chkb, Chtf18, Cirbp, Clec2d, Clec2e, Clec2g, Clec2h, Clec2i, Clec4a1, Clk2, Cnih3,
Col11a2, Col5a3, Colq, Coq10a, Coq6, Crygs, Csad, Cubn, Cyp46a1, Dcaf15, Dcaf8, Dcbld1, Dcun1d2, Ddhd2, Dennd6b, Dffb, Dhx35, Dhx58, Dipk1b, Dmap1, Dmtf1, Dmtf1l, Dnah1, Dnhd1, Dnmt3b,
Dnmt3c, Dph7, Drc3, Dscaml1, Dtx3, Dxo, Edrf1, Efcc1, Efhc1, Egfl8, Endov, Ercc3, Ercc5, Ermard, Ermardl2, Exosc10, Exosc8, Fahd2a, Fam193b, Fam228b, Fam229a, Fam76a, Flt3l, Flywch1, Frs3,
Ftcd, Garnl3, Gatad1, Gigyf1, Gng11, Gnrh1, Golga1, Gon4l, Gsap, Gstm7, Gtf2h4, Gtf2ird2, Haus7, Hdac10, Hmgn3, Hps4, Hpx, Hsd17b3, Hspa4, Hyal1, Hyi, Iffo1, Ifi44, Ifi44l, Ift122,
Ift172, Ift27, Il11ra1, Il11ra2, Inpp5e, Ip6k2, Itih4, Kansl3, Kcnip2, Klhdc1, Klhl3, L3mbtl1, Lcat, Ldb1, Leng8, Lmf1, Lmf2, Lrig2, Luc7l, Luc7l2, Luc7l3, Lyrm9, Man2c1, Map3k12, Map4k2,
Mapk8ip3, Megf6, Mettl17, Mettl3, Mfsd8, Mok, Mov10, Mrnip, Msantd2, Mstn, Mta1, Mterf2, Mtfr1l, Mug1, Mug2, Myh3, Myo15a, Myo15b, Naa40, Neil1, Nek3, Neurl4, Nfatc2ip, Nicn1, Nisch,
Nlrp1a, Nlrp1b, Nme3, Noxa1, Npdc1, Npepl1, Nphp1, Nphp3, Nprl2, Nr2c1, Nrbp2, Nrf1, Nsmce4a, Ntn5, Numa1, Ogfr, Osgep, Ovgp1, Pacs2, Pagr1a, Pagr1b, Pan3, Parp12, Parp6, Pcbp4,
Pcyox1l, Pde8a, Pgbd1, Phldb1, Pigg, Pjvk, Plcg1, Plekhg4, Plekhg5, Pnn, Pofut2, Pogz, Polg2, Poli, Polm, Poln, Pomt1, Pou6f1, Ppip5k2, Ppox, Ppt2, Prkrip1, Prmt7, Prrt1, Prrt2,
Prss53, Ptch2, Rab2b, Rabl2, Rad23b, Ran, Rasa4, Rbm5, Rcor3, Rec8, Rex2, Rfxap, Rnf215, Robo3, Rxrb, S100pbp, Saxo4, Saxo6, Scarf1, Scn11a, Scrn2, Sec31b, Senp6, Setd4, Setd6,
Setdb1, Sfswap, Sgsm2, Sh2b1, Shfl, Sin3b, Sirt3, Slc23a2, Slc26a10, Slc26a11, Slc27a1, Slc27a3, Slc4a5, Slc6a1, Slc6a16, Slc9a5, Snd1, Spag8, Spata7, Spg7, Sppl2b, Stim2, Stimate, Strada, Stx16,
Sun1, Sycp2, Sycp2l, Taf1c, Tarbp1, Tbcd, Tcea2, Tekt3, Tfap2e, Thbs3, Them4, Thoc1, Thsd1, Tia1, Tmbim1, Tmc4, Tmem80, Tmem86b, Tnfrsf14, Tnni3k, Tnrc6a, Traf5, Trex2, Trim3, Trim45,
Trpc1, Tspan32, Ttc34, Ttll3, Tubg2, Tubgcp6, Uba7, Ubap1l, Upb1, Upf3a, Ushbp1, Vdac1, Wbp1, Wdr27, Wdr90, Wdr91, Wtip, Yju2b, Ywhag, Zbtb37, Zc3h6, Zcwpw1, Zdhhc6, Zfand2b, Zfp11,
Zfp169, Zfp182, Zfp2, Zfp28, Zfp354b, Zfp354c, Zfp362, Zfp383, Zfp512b, Zfp523, Zfp532, Zfp534, Zfp606, Zfp61, Zfp7, Zfp760, Zfp78, Zfp82, Zfp820, Zfp839, Zfp9, Zfp90, Zfp942, Zfp943, Zfp944,
Zfp945, Zfp946, Zfp947, Zfp978, Zfp979, Zfp980, Zfp981, Zfp984, Zfp985, Zfp986, Zfp987, Zfp988, Zfp989, Zfp990, Zfp991, Zfp992, Zfp993, Zfp994, Zfp995, Zfy1, Zfy2, Zkscan6, Zmat1, Zmym3, Zmym6,
Zscan18
